Organism: Sus scrofa
Source: Gene Ontology annotations
Aspect: cellular component
Evidence codes: IBA biological aspect of ancestor; IDA direct assay; IEA electronic annotation

Genes annotated directly (3):
- MASTL (microtubule associated serine/threonine kinase like): located in, IDA PMID:23843240
- RHOA (ras homolog family member A): located in, IDA (part of oocyte) PMID:25485583
- SHCBP1L: is active in, IBA | located in, IEA

Genes annotated directly: located in, IEA (8):
BORA FBXO5 MAPK15 SEPTIN1 SIRT2 SKA1 SKA2 SKA3

Further genes annotated to more specific terms (2):
- INCENP (inner centromere protein)
- KASH5 (KASH domain containing 5)

GO term: meiotic spindle
A spindle that forms as part of meiosis. Several proteins, such as budding yeast Spo21p, fission yeast Spo2 and Spo13, and C. elegans mei-1, localize specifically to the meiotic spindle and are absent from the mitotic spindle.
Identifier: GO:0072687
Parent terms: is a spindle
Child terms with annotated genes: meiotic spindle pole (1); meiotic spindle midzone (1)
